Set: VB7(WBbt:0004631)
Species: Caenorhabditis elegans
Database: WormEnrichr library Anatomic Associations WormBase 2018
Set type: genes associated with an anatomical structure

Genes (10):
unc-6, ace-2, unc-17, cfi-1, cho-1, bnc-1, pag-3, dbl-1, ceh-12, del-1
